Organism: Rattus norvegicus
Source: Gene Ontology annotations
Aspect: biological process
Evidence codes: IEA electronic annotation; ISO sequence orthology; ISS sequence or structural similarity

Genes annotated directly (4):
- Prkcb: involved in, ISS; ISO
- Prkcd: involved in, ISO
- Prkca: involved in, IEA; ISO
- Slc26a6 (solute carrier family 26 member 6): involved in, ISO

GO term: protein kinase C signaling
A series of reactions, mediated by the intracellular serine/threonine kinase protein kinase C, which occurs as a result of a single trigger reaction or compound.
Identifier: GO:0070528
Synonyms: PKC signal transduction; protein kinase C signal transduction
Parent terms: is a intracellular signal transduction
